Organism: Homo sapiens
Source: miEAA, NPInter mature

microRNAs (1):
hsa-miR-106a-3p

microRNA set: RP11-77I22.3
